# positive regulation of mast cell proliferation

Organism: Macaca mulatta
Source: Gene Ontology annotations
Aspect: biological process
Evidence codes: IEA electronic annotation

Any process that activates or increases the rate or extent of mast cell proliferation.

Genes annotated directly (1):
- LYN (LYN proto-oncogene, Src family tyrosine kinase): involved in, IEA

Identifier: GO:0070668
Synonyms: up regulation of mast cell proliferation; up-regulation of mast cell proliferation; upregulation of mast cell proliferation
Parent terms: is a positive regulation of leukocyte proliferation; is a regulation of mast cell proliferation
Regulates: positively regulates mast cell proliferation
